# TG(20:4(5Z,8Z,11Z,14Z)/20:3(5Z,8Z,11Z)/20:4(5Z,8Z,11Z,14Z))

Organism: Homo sapiens
Source: Harmonizome dataset HMDB Metabolites of Enzymes
Set type: metabolite
Association: protein-metabolite associations by manual literature curation
Measurement: association by literature curation

Genes (34):
- PLB1 (phospholipase B1)
- MOGAT3 (monoacylglycerol O-acyltransferase 3)
- LIPA (lipase A, lysosomal acid type)
- APOA1 (apolipoprotein A1)
- PNLIP (pancreatic lipase)
- CPT1A (carnitine palmitoyltransferase 1A)
- PNLIPRP1 (pancreatic lipase related protein 1)
- CPT2 (carnitine palmitoyltransferase 2)
- DGAT2 (diacylglycerol O-acyltransferase 2)
- MOGAT1 (monoacylglycerol O-acyltransferase 1)
- LIPC (lipase C, hepatic type)
- LIPG (lipase G, endothelial type)
- LIPE (lipase E, hormone sensitive type)
- APOC3 (apolipoprotein C3)
- APOA5 (apolipoprotein A5)
- CETP (cholesteryl ester transfer protein)
- PNLIPRP2 (pancreatic lipase related protein 2 (gene/pseudogene))
- P4HB (prolyl 4-hydroxylase subunit beta)
- CPT1B (carnitine palmitoyltransferase 1B)
- APOA4 (apolipoprotein A4)
- APOE (apolipoprotein E)
- MOGAT2 (monoacylglycerol O-acyltransferase 2)
- LPL (lipoprotein lipase)
- CD36 (CD36 molecule (CD36 blood group))
- CES1 (carboxylesterase 1)
- SLC27A1 (solute carrier family 27 member 1)
- MTTP (microsomal triglyceride transfer protein)
- PNPLA4 (patatin like domain 4, phospholipase and triacylglycerol lipase)
- PNPLA3 (patatin like domain 3, 1-acylglycerol-3-phosphate O-acyltransferase)
- CEL (carboxyl ester lipase)
- DGAT1 (diacylglycerol O-acyltransferase 1)
- LIPF (lipase F, gastric type)
- APOB (apolipoprotein B)
- MGLL (monoglyceride lipase)

Link: http://www.hmdb.ca/metabolites/HMDB54144
